Set: Chronic progressive external ophthalmoplegia
Species: Homo sapiens
Database: Enrichr library Rare Diseases GeneRIF Gene Lists
Set type: genes associated with a disease
Resource: https://www.ncbi.nlm.nih.gov/gene/about-generif

Genes (38):
POLRMT, PDCD5, LOX, MT-TL2, RRM2B, TFAM, MB, TYMP, MAPK1, SLC25A4, TWNK, MT-TL1, SPG7, SPAST, MT-TA, POLG2, RNR2, MT-TI, KIF21A, MAG, SLC25A6, TNFRSF1A, MT-TK, POLG, ROBO3,
MT-ND5, SLC25A5, MT-ATP6, MT-ATP8, RNASEH1, OPA1, TNF, TNFRSF1B, ATXN7, AFG3L2, PRKCD, LARS1, TK2
